Organism: Saccharomyces cerevisiae S288C
Source: Saccharomyces Genome Database phenotype annotations

Genes whose perturbation gives this phenotype (1):
- YMD8 (Ymd8p): null, classical genetics PMID:18693752

Phenotype: chemical compound excretion: increased rate (UDP-D-glucose)
Parent terms: is a chemical compound excretion: increased rate
